Organism: Mus musculus
Source: MSigDB 2026.2.Mm, GO biological process

Members (12):
B4galnt2, Col6a1, Cyp26b1, Fkrp, Fktn, Klhl40, Large1, Nln, Ppif, Rbm24, Six4, Tbx1

Gene set: GOBP_SKELETAL_MUSCLE_FIBER_DIFFERENTIATION
skeletal muscle fiber differentiation
Exact source: GO:0098528
